cytosol (part 2 of 2)
Homo sapiens, Harmonizome dataset COMPARTMENTS Experimental Protein Localization Evidence Scores

The part of the cytoplasm that does not contain organelles but which does contain other particulate matter, such as protein complexes. (Gene Ontology, GO_0005829)

Set type: cellular component
Association: protein-cellular component associations by integrating evidence from experimental studies
Measurement: association by data aggregation

Genes, continued:
EYA4, EYA2, IGFN1, CTIF, RHOA, SMC4, OGFOD1, ZNF480, ZNF484, ZNF487, TRAF2, TRAF5, ESD, METTL16, RIOK2, NPR2, TMEM184B, POLR1A, POLR1B, DYRK2, NR2F1, ELL2, EIF2S1, EIF2S2, TMEM222,
DCTPP1, DHRS1, DHRSX, TPO, SNAI1, ENG, FAM81A, SET, COL25A1, FEM1B, METTL21A, MAP3K8, MAP3K9, MAP3K2, MAP3K1, MAP3K7, MAP3K4, SETD2, SETD5, SETD6, PSRC1, PRSS21, RRM2B, ABRACL, FLACC1,
MAST2, RBFOX2, GALK2, FARSB, FARSA, IL23A, TLN2, TLN1, STRN, NTMT1, RNASEL, CCDC83, ZNF567, FAM161B, STYXL1, TOP2B, FGF5, FGF3, OLFML2A, SDC1, SDC2, XYLB, NUMA1, DGKH, DGKE,
ZNF169, TXNDC16, ZNF160, LHX1, RHEB, EMC8, FLOT2, EMC3, COL2A1, MEAK7, EXOC1, EXOC6, EXOC4, EXOC8, ANK2, CENPE, SSH1, CENPV, CENPT, MIF4GD, TRIB2, DHX30, CABIN1, ZNF768, MYO9B,
EZH2, RAVER2, BOLA1, ANKRD45, ANKRD40, KANSL1, SENP7, RBM33, MCMBP, ZNF30, SHOC1, SH3GL1, ITPRIPL2, UPP2, CYBRD1, SPAG1, SLC2A10, MTHFD2L, GOPC, ARHGEF28, P4HTM, DSCAM, SPRING1, TDO2, CFAP53,
CBL, NPDC1, HIC1, ABCA7, NBEAL1, EFNB2, TSNAX, FTSJ1, BRME1, FBN2, ZBTB26, XTBD1, NCEH1, MPP1, PALS1, MPP4, MYLK, CORO2A, CCDC138, STK33, STK36, DNAAF5, CLEC16A, PLXNA1, PBDC1,
ASNS, MAP2K3, MAP2K2, MAP2K1, BORA, KDM5A, IFT122, ETV6, IKZF5, BRPF1, LUZP6, LUZP1, SPR, SP4, FAM169A, SDK1, RETREG3, RETREG2, RNF114, SPHK1, XPA, ATG4C, ATG4A, DPYSL3, MLF2,
RSPH1, DENND4C, ITGB1BP2, RAC1, GARIN1B, CLCN6, DNAJA2, DNAJA1, DNAJA4, MRPL28, CHD1L, RNF130, RAPH1, GID4, MYO1D, ANAPC13, BCR, CTPS2, CEP57, NEMF, LGALS3, MYO10, LPGAT1, ILKAP, WRAP53,
TAX1BP1, ZFAND6, ZFAND5, ZFAND1, LGTN, SLC39A13, CEP126, SMAD4, MICAL2, BMP6, MTURN, TERF2, RASSF8, RASSF1, RASSF3, CAP1, CAPS, CAPG, MPG, MCPH1, CYRIB, KLHDC8B, SBF2, LMBRD2, PHPT1,
CFAP263, PPP1R7, CAMSAP2, PPP1R2, ACAT2, CMTR1, SLC37A3, CDK17, CDK14, BFSP2, BFSP1, MMP24, DAAM2, TBC1D5, CNOT6L, CSKMT, PRKAA1, DDX20, ZNF155, TRUB2, PARD6B, STOML2, STOML1, NT5C, NT5E,
INSYN1, GNAS, PTCD3, GNAL, FST, METTL25B, PLEKHM3, MSI2, MSI1, ENGASE, COQ9, C1R, WWC3, RNF7, PRPF40A, SIRAL2, SIRAL1, ACTR6, ACTR2, KHDRBS2, CBY2, WNT8A, HIPK3, HIPK1, LARP7,
CDKN1B, TMEM123, ZC3H7A, S100A3, LONRF1, SINHCAF, ANKRD11, TUSC2, RUVBL1, RUVBL2, NUDCD2, NUDCD3, NUDCD1, GMNN, NUDT17, NUDT18, STX8, STX3, STX2, STX6, RPS3A, DRG2, LRSAM1, PHYKPL, GNPTG,
TBC1D22B, NKTR, KIF2C, ENSA, BRCA1, KIF24, KIF22, TASOR, TASOR2, GTPBP4, TIPIN, PLK1, SMS, KLHL28, ATP8B2, ATP8B1, ZBTB33, ZBTB37, SMC1A, TRIM42, PFDN1, PFDN2, PFDN5, MTHFS, MCOLN1,
EFTUD2, NUDT16L1, CPSF7, MAD1L1, TTLL5, HYCC1, GCC2, GCC1, TBC1D8B, DAB2IP, TRDN, MCC, FERMT1, ZNF354A, SAXO6, WWTR1, SGO1, ISCU, EHBP1L1, ADAMTS20, DCP1B, USP13, SREBF1, ZNF320, MTA1,
SLC28A3, DIMT1, POLR3GL, PARP12, PARP11, BACH1, RPS6KA1, RPS6KA2, RPS6KA4, FTCD, SPNS1, ERMARD, RAB23, RAB25, RAB26, PPP2R3A, NQO2, ARRDC2, RABGAP1L, ELK4, CEP97, C1orf21, TMEM214, COX10, TMEM218,
ALCAM, FBXW9, YKT6, TJP2, TJP1, RHPN2, TOR1B, CHCHD1, CANT1, KAT7, PNRC1, GAPDH, RPUSD1, ZFAT, ZNF614, SLC3A2, NLRP10, CAMK1D, TRMO, RDH14, WDR55, MBTPS2, EIF4G3, WDR59, MFSD6,
ZNF518B, TACC2, KIF20B, ZNF557, ADRM1, RPL38, RPL36, RPL34, ATF5, ATF4, BUB1B, CTTNBP2, SNRNP25, SNRNP27, ANKS6, SENP6, SARS1, HERPUD1, BRMS1L, TSC22D2, CD2BP2, GADL1, ADAMTSL4, CA9, KNSTRN,
IRS1, FGFR4, DCTD, UBE2K, NAA15, UBE2F, UBE2Z, HDHD2, PDE3A, BIRC3, ANKRD17, ANKRD12, ANKRD10, MEA1, CRY2, HAUS7, HAUS2, TNFAIP6, TNFAIP3, DTX3L, SDCBP, LMBR1, CSE1L, MARCKSL1, UNC45A,
UNC45B, VPS8, ARHGEF12, ARHGEF17, ARHGEF18, GPLD1, SLC39A1, SCAF1, CAD, COA1, ARSF, ARSA, UFC1, ACP7, ZNF184, ZNF181, MOAP1, ZNF236, TRAM2, TGFB1, MTERF4, VAMP7, TGFBI, VRK1, CRYL1,
ALPK2, FAM184A, HSPH1, GIMAP8, MYOM3, FBXO8, MYEF2, CORO1C, WASF2, HECTD4, LZTFL1, RALGAPA2, PNCK, NPRL3, NPRL2, SIRT2, SIRT1, NAGK, PGAP3, MFAP1, HBS1L, GYPA, GYPC, SNAP25, LITAF,
SNAP29, CCT3, CCT4, CCT5, SWI5, ASPA, LRRC2, TNIP2, ACIN1, TSEN15, SNX3, SNX7, SNX5, ORAI3, FABP7, FABP4, FABP5, FABP2, EP300, NEU3, EML1, CNN3, EIF5B, COPRS, RPL13A,
KMT2A, RO60, RPP30, FDPS, TNC, ARMC6, LRG1, CHGA, MSN, SIGLEC8, NCBP1, NT5DC3, CBLB, ZNF44, PNISR, LILRB5, PPTC7, NOL8, CDC45, YLPM1, PRL, NUDT1, COL16A1, LARS1, MEF2B,
MEF2A, LCORL, RPLP0, SLC16A2, ARHGAP33, ARHGAP39, TTN, SLC15A1, PQBP1, SLBP, HIF1A, ABCF3, PRKAB1, LRCH4, LRCH1, MBD3L1, ZNF106, RALGAPA1, LRRC37B, TMEM266, PEX19, FAM174C, CRMP1, DCUN1D1, DCUN1D2,
DCUN1D3, IL17RA, TES, RPS19BP1, ALS2, LRRC57, LRRC58, OSBPL8, OSBPL9, OSBPL2, OSBPL3, OSBPL7, CCBE1, LMO7, ATPAF2, LARS2, PSMC1, PSMC3, PSMC4, PSMC5, PSMC6, CDKN2B, WT1, RIPOR1, PHB2,
EHHADH, FREM2, PID1, TIAM2, GFOD2, GFOD1, KATNAL1, ATG13, ATG14, FRMD8, GSTM2, RCHY1, TPST1, MCM7, MCM6, MCM2, DUSP14, SQSTM1, IFT25, CFAP276, DRC2, CCDC68, SH2D5, SLC25A45, OTULINL,
ANKEF1, PDZD8, C8orf48, PACS1, SBNO2, RNF166, ZBTB41, ZBTB45, ZBTB48, P4HA2, DRC9, IQCE, IQCH, ATXN7, ATXN1, STRIP2, LASP1, MICALL1, EEFSEC, SCARB2, NIBAN1, MYBPC1, SPRY4, DYNC1H1, TPD52,
ARMH1, LIMA1, TCF7L2, LAMC2, PCBD1, MTSS2, MDH1, CASP4, KRT23, KRT24, PNMA1, SRP19, ASPM, NCF2, UNC13B, OSGIN1, C17orf58, MAP7D3, MAP7D2, MAP7D1, IFNAR1, IRAK1, IRAK4, CEP295, ACVR1C,
SERPINE1, PDLIM4, PDLIM5, ZDHHC1, TNK2, ZDHHC5, ZDHHC9, CAPNS1, CDC123, DYNC2I1, GPR156, GPR158, RPTOR, KPNB1, RTN2, CYB561D2, HUWE1, PKP3, ANTKMT, EYS, ELMO3, RAMAC, ATXN7L3, ATXN7L2, RAB13,
RAB1A, RAB1B, BORCS7, CATSPERQ, TMEM245, LSM1, DCBLD2, MYRF, MIIP, PCDHB4, INSM2, RPAP1, NAXE, TMTC1, CPNE3, NDST2, GFRA3, ADAMTS15, SLMAP, LNX2, OSBP, SNX9, SYDE1, MCEE, PDIA6,
PDIA5, TSGA10, SPATA31F1, TSG101, NICOL1, FGL2, MAGEA1, HOMER1, HOMER2, THAP3, C3orf52, TRIM11, DDX42, SCMH1, EPS8L1, EPS8L2, YOD1, CROCC, LACC1, TXNDC9, TXNDC2, TENT5A, PRMT9, CD207, UMPS,
DHX57, BLOC1S4, SLC16A14, VEZT, CREBL2, PLIN3, SMAP1, SMAP2, CYTIP, TMEM120B, THAP10, ANKRD27, ANKRD24, TRIM35, KALRN, MOCS2, TANGO6, ADISSP, N4BP1, N4BP2, HEATR3, IKBKB, IKBKE, DYRK1A, PLAGL2,
SLC46A3, SERPINA10, SDR9C7, FIGNL1, PNPT1, ALOX12, INPPL1, COQ8B, ADCK5, ADCK2, LMAN1, GLYR1, SIK1, QARS, RAB9A, BPGM, CUTC, ADGRE5, IFITM1, ATP11B, COQ10B, SLC26A6, ARFGAP2, SACK1H, NPM3,
AP5S1, GIP, SCGN, BNIPL, PAICS, VWA5B1, VTA1, BNIP2, AKAP13, AKAP10, SKIDA1, WDR89, JAG2, AJUBA, USP25, USP24, DEPDC1B, USP21, USP20, CCSER2, CDH1, CDH3, TERF2IP, C1orf56, PGBD1,
ECSIT, SUPT6H, ZNF500, ZNF503, ZNF507, NUAK2, FGD1, FGD3, KEAP1, POLA2, POLA1, FBRSL1, MEGF9, ZBTB2, ARK2N, ZBTB4, CARD10, CARD17P, CUL4B, GLCCI1, FMNL2, FMNL3, MAPRE3, OBI1, MED28,
MED21, MED27, SEPTIN7, SEPTIN2, PARP8, MPST, ALDH7A1, YES1, STAM2, ZCCHC2, ARID3A, NECAB1, FNBP1, BTN3A3, YTHDC2, GCLM, GRHL1, GCLC, WIPI2, PKDCC, ATP6V1D, ATP6V1A, DTL, ATP6V1H, RAP1GDS1,
IL11RA, RBM17, RBM19, RELL1, ZNF18, NFE2L2, ARAP2, STK17B, CYB5R1, TGFBR3, MLLT10, BCAR1, BCAR3, C6orf62, MIMS2, OSBPL1A, CRTC1, CRTC3, SDHAF3, PRTFDC1, NUSAP1, PCOLCE2, AACS, NR1H3, ABCC8,
ABCC9, ABCC4, GOLGA4, DNM2, ZNF282, RAD23B, RCOR3, ELF2, SLFN11, CFL2, SLFN13, PLEKHG2, RNF14, RNF17, CAMK1, STK40, COL4A1, HLCS, CCDC117, MCM10, UQCRC1, EIF2B4, EIF2B2, EIF2B1, IFT140,
MYBL1, MYBL2, TARS1, PSMA6, MBNL1, MYCBP, HABP4, NDRG1, NDRG2, NDRG3, NDRG4, SRSF5, CLNS1A, ZNF582, ZER1, FHIP2A, SRC, ZNF329, SRM, EIF2AK2, TIMCC, PIGB, PIGG, PIGL, PIGN,
PIGQ, PIGR, PIGX, NTRK2, NTRK3, SAP18, ATG2A, NHP2, TPRKB, TALDO1, CRY1, WEE2, AKAP4, AKAP7, AKAP9, EIF2A, CETN3, DNAJC8, DNAJC6, DNAJC7, SORT1, SPAG16, SPAG17, P2RY2, GUK1,
MTCL3, TCP11L1, TAOK2, SLC22A14, NSMCE1, ARHGDIB, TANC1, CES1, CES2, SAC3D1, RAET1E, ERBB2, SMPDL3B, FRMD5, PKNOX2, DPF2, BCAP29, GMEB2, SZRD1, BLMH, KLF17, GBE1, ZRANB1, ZRANB3, CLTC,
CPNE5, SNRPA, ZDHHC17, PRKAG2, ZNF174, ZNF175, DDX43, PTER, PTEN, ELAVL1, LSM14B, HINT3, PLEKHO2, E2F4, ZDBF2, CTBS, ARFGAP3, IFI27L2, ZNF436, RALGDS, ACTL8, TXLNA, FEZ1, FEZ2, IL12RB2,
ATP6AP1, ATP6AP2, ACOT9, ACOT7, RBBP9, RBBP4, NARS1, GSPT2, GSPT1, RALGPS2, MIER2, TENT4B, LRBA, TOLLIP, PPP2R5D, PPP2R5C, LCMT1, CAPN14, HYI, MPRIP, THUMPD1, THUMPD3, CHORDC1, PXDNL, AFDN,
MLLT1, MLLT3, SYNJ1, SYNJ2, IL15RA, LYRM7, OAS1, CCDC81, UBAP2, CDC6, DDX60L, TMEM97, KLHL38, PEX5, PEX6, GNAI2, POMK, RPS11, TSSC4, EIPR1, PTPRA, DNAAF19, IFT22, RNASEH1, RC3H2,
IFIT1, ZFP28, WDR37, EIF4A2, KCNC4, GIGYF2, TLE1, ABITRAM, TFPI, RIMOC1, BRD10, LTBP1, LRWD1, SLC25A12, CCDC12, ZNF280D, STAR, COX6B2, IRF3, IRF1, SNX27, RUNDC1, DDX19A, TRIM68, UNG,
TRIM65, TRIT1, NRF1, SERTAD2, SERTAD4, ACMSD, RAB15, DMTF1, TELO2, TNFRSF14, VIRMA, HPRT1, WASL, RHOBTB1, CXorf38, CCNG2, BICD2, AGL, AGA, PIK3CA, PPP4C, ZSWIM6, ZSWIM7, ZSWIM1, ZSWIM8,
MAX, ERI3, CTH, ARF1, RAB11FIP1, CD44, PAK2, PAK3, MFSD2A, NUBP2, NUBP1, GAS1, GAS6, CHPF2, PSAPL1, UNK, CUL9, CUL7, ANXA11, MRPL4, MRPL2, MRPL3, CD79B, GFUS, RPS6KC1,
IDO1, CATSPER2, SLF2, PA2G4, ULBP2, UQCC3, POLR2A, POLR2C, VBP1, TMEM230, MSX1, SIN3A, UACA, ING1, SGK1, ACP5, ACP1, MEX3B, MTMR4, MTMR3, TACSTD2, FARP2, FARP1, SNAP47, DEPDC7,
STXBP1, STXBP3, STXBP5, STXBP4, HAP1, CDK1, CDK5, CDK6, CDK7, HAPLN3, SUPT3H, PRKCI, PRKCZ, SGSM2, MUL1, PPIL4, PPIL6, YJU2, CCDC97, ZNF570, ZNF573, SETDB1, GPATCH8, RPL13, RPL18,
GPATCH1, PDZK1IP1, FAM162A, TOP3A, ILK, RABEP2, FLT3LG, FAM174A, RB1CC1, NSF, CENPC, MCF2L2, CGREF1, PLEKHA4, PLEKHA6, TFE3, UBXN4, PLEKHA1, TFEC, BTBD8, RTF1, ERRFI1, AMZ2, ZNF776, ZNF772,
GZMB, PPP2R1A, LEF1, MTFMT, PGF, DYM, IVNS1ABP, CBFB, CGNL1, TIFA, ZNF25, TMEM268, SH3TC1, RANBP9, CEMIP2, TSPO, PODXL, CAPRIN2, CCNT2, GAREM1, TBX3, A2M, FAS, COG3, COG2,
COG6, PCBP2, LZTS2, NHSL1, COP1, TRMT5, TRMT1, MNAT1, SEMA3C, DESI1, ZNF251, ZNF250, RARS2, RNF25, RNF26, CNOT6, EAPP, RASAL1, RASAL2, SLC12A6, SLC12A1, LRRCC1, STK24, DTYMK, TCF25,
PRR4, KDM4A, CRACR2A, PSME3, PSME1, TOPBP1, GRHPR, TAGLN2, NARS2, NUP58, GMPS, MIS18BP1, CDS2, CDKN2C, CYP4V2, FHIP1A, GSS, ATP2B1, HSF2BP, NFATC3, SORL1, POLD1, DLC1, NUB1, ID2,
ORC5, ORC2, ORC1, DMKN, OSGEP, KIAA0586, PLB1, SASH1, ALKBH5, CYB5B, ZMPSTE24, THOC1, THOC7, RECQL5, RECQL4, GON7, PHLDB3, MTMR10, BBX, ELOA, CEP57L1, POR, MON1B, RBM41, RBM42,
PPM1F, PPM1B, PPM1L, GINS4, ADPRM, C9, C3, PPP1CB, ZYX, VSIG10, SOCS5, ABHD15, PTS, ARPC2, ERCC6L2, LAP3, RTL6, EOGT, PGRMC2, CMAS, SAMD15, SAMD12, TEX9, POLR1G, ARHGAP17,
ARHGAP10, ARHGAP18, BCDIN3D, TEDC1, HID1, TIMD4, TRIP13, DNAL4, MIGA2, GTF2E2, PLEK2, DRC5, OXLD1, MSH6, COPA, ATF7IP, RESF1, LRRC71, LRRC73, PNPLA7, PNPLA4, PNPLA8, PHTF2, WBP11, PRKRIP1,
CCDC102B, LSG1, HNRNPLL, RFXANK, PIM2, SLC35A5, ABCB11, RBPMS, TNPO1, METTL1, METTL5, HCFC2, ASZ1, MINDY1, PDPK1, MYO18A, IL16, NCAPD2, ZNF358, SRGAP1, SRGAP2, DLK1, RCC1L, GRIPAP1, PTK2B,
MKLN1, TXNRD2, TXNRD3, CDKL5, CDKL3, CRYBG1, IQGAP1, IQGAP2, POU2F3, POU2F1, RNF187, RNF181, RNF180, ZBTB21, CST3, MBIP, STRN4, MVB12A, COL13A1, AIMP2, HSH2D, GPX1, TRMT11, MYC, TRMT1L,
AFG1L, SPC25, METAP2, CCDC66, MRPS35, TBC1D2, MRPS30, FRMD4B, LSM12, ALDH9A1, LAMA1, LAMA4, TRIOBP, DYNLRB1, ABR, TEX261, TEX264, SAMD9L, VSIG4, NKAP, CYB5D2, MAPK7, DTD1, GNB1L, ABHD14B,
MAP6D1, NGEF, GPBP1L1, BST2, ARLN, LY6K, TYW1, SPATA24, RUBCNL, TSPAN6, TSPAN9, ZNF449, SERAC1, RASD2, AP1G1, FCMR, SCP2, HJURP, DOK1, RAB3D, ARMC9, ARMC7, ARMC3, ACTL6A, RANGRF,
HSPA4, TTK, SFT2D1, TMEM192, FOXC1, SHROOM2, MIOX, PES1, ASB3, ASB9, ZNF606, ZNF608, PIRT, GCK, DLST, VASP, PAPOLG, ZSCAN32, ZSCAN31, ZSCAN30, WDR62, SKIC8, CFAP251, KIF5B, IFNGR1,
FSAF1, IARS2, USP48, USP42, VAT1L, RPS7, VDAC1, RPL28, RPL21, RPL23, ZUP1, MISO1, C3orf38, ACYP1, AP1AR, NEDD4, DECR1, COMMD9, ZMYM2, ZMYM4, ANO7, HIP1R, GTF2I, CHUK, APOBEC3A,
LPIN3, SLC1A1, MCUB, GTF2IRD1, TBC1D30, TRNAU1AP, TMEM126A, RLIM, MCRIP1, EDRF1, PKD2L2, CWC25, CWC22, C9orf40, CARNMT1, C9orf43, FMO3, CASZ1, JADE3, SHQ1, KRT86, TSEN2, FAIM, STX10, STX17,
DPP8, DPP9, HS1BP3, TMIGD1, STMN1, DNAAF1, CEP164, BCAN, CFAP97, CWF19L2, DUSP8, RBL2, ZNF195, HOXC11, OTUD4, PEA15, BNC2, CRAMP1, RAD18, LINS1, TPT1, FAM185A, MYH6, MYH7, MYH9,
VGLL3, MARF1, SATB2, CNNM3, PIP5K1C, PIP5K1A, GPR34, SUGT1, ZC3HAV1, RIPK4, SCEL, PUS10, DIP2B, AHCYL1, AHCYL2, CAPN7, CAPN6, CAPN5, CAPN2, DLEU1, GRAMD2B, GRAMD2A, ZNF526, C1GALT1, PIM1,
GORAB, FKBP8, C9orf78, TBCE, AK7, AK5, ETAA1, RCAN1, PARVA, BEND2, GRAMD1A, YAP1, TUBGCP5, KIF13A, ARID1B, LRRC75A, YPEL5, MRTFA, SAPCD2, EIF4H, EIF4E, EIF4B, RPL10A, USP4, USP5,
KRABD5, ZC3H7B, LINGO2, PRPSAP2, MYO5A, FAM13C, SPMAP2, DARS2, STAT3, STAT2, ALDOC, TMOD3, ZNF79, ZNF76, ZNF77, LNPK, CPS1, NOM1, PHF20L1, ACAP3, ATRN, SELENOM, SELENOK, SELP
